GOBP_REGULATION_OF_P38MAPK_CASCADE
Homo sapiens, MSigDB 2026.2.Hs, GO biological process

regulation of p38MAPK cascade

Exact source: GO:1900744

Members (40):
- AGER (advanced glycosylation end-product specific receptor)
- BMP2 (bone morphogenetic protein 2)
- BMP4 (bone morphogenetic protein 4)
- CYLD (CYLD lysine 63 deubiquitinase)
- DAB2IP (DAB2 interacting protein)
- DLG1 (discs large MAGUK scaffold protein 1)
- DSC2 (desmocollin 2)
- DSG3 (desmoglein 3)
- DUSP1 (dual specificity phosphatase 1)
- DUSP10 (dual specificity phosphatase 10)
- EZR (ezrin)
- GADD45A (growth arrest and DNA damage inducible alpha)
- GADD45B (growth arrest and DNA damage inducible beta)
- GADD45G (growth arrest and DNA damage inducible gamma)
- GDF6 (growth differentiation factor 6)
- HAND2 (heart and neural crest derivatives expressed 2)
- IL1B (interleukin 1 beta)
- LEP (leptin)
- MAP3K4 (mitogen-activated protein kinase kinase kinase 4)
- MFHAS1 (multifunctional ROCO family signaling regulator 1)
- MINK1 (misshapen like kinase 1)
- MIR181A2 (microRNA 181a-2)
- MIR181B1 (microRNA 181b-1)
- MIR181D (microRNA 181d)
- MIR20A (microRNA 20a)
- OPRK1 (opioid receptor kappa 1)
- PER1 (period circadian regulator 1)
- PHLPP1 (PH domain and leucine rich repeat protein phosphatase 1)
- PJA2 (praja ring finger ubiquitin ligase 2)
- PRMT1 (protein arginine methyltransferase 1)
- PTPN22 (protein tyrosine phosphatase non-receptor type 22)
- RELL1 (RELT like 1)
- RELL2 (RELT like 2)
- SASH1 (SAM and SH3 domain containing 1)
- SPHK1 (sphingosine kinase 1)
- SPI1 (Spi-1 proto-oncogene)
- STK39 (serine/threonine kinase 39)
- TREM2 (triggering receptor expressed on myeloid cells 2)
- ULK4 (unc-51 like kinase 4)
- ZC3H12A (zinc finger CCCH-type containing 12A)
